Organism: Escherichia coli K-12
Source: Gene Ontology annotations
Aspect: biological process
Evidence codes: IBA biological aspect of ancestor; IDA direct assay; IEA electronic annotation; IMP mutant phenotype; NAS non-traceable author statement

Genes annotated directly (7):
- iscS (cysteine desulfurase IscS): involved in, IDA PMID:16387657
- mnmA (tRNA-specific 2-thiouridylase): acts upstream of or within, IDA PMID:12549933; IMP PMID:12549933; IMP PMID:3881393 | involved in, NAS PMID:16387657; IBA
- tusA (sulfur transfer protein TusA): acts upstream of or within, IMP PMID:16387657 | involved in, IDA PMID:16387657; IEA
- tusB (sulfurtransferase complex subunit TusB): acts upstream of or within, IMP PMID:16387657 | involved in, IDA PMID:16387657; IEA; IBA
- tusC (sulfurtransferase complex subunit TusC): acts upstream of or within, IMP PMID:16387657 | involved in, IDA PMID:16387657; IBA
- tusD (sulfurtransferase complex subunit TusD): acts upstream of or within, IMP PMID:16387657 | involved in, IDA PMID:16387657; IBA
- tusE (sulfur transfer protein TusE): acts upstream of or within, IMP PMID:16387657 | involved in, IDA PMID:16387657; NAS PMID:16387657; IBA

Complexes and other annotated entities (3):
- iscS-tusA cysteine desulfurase complex: involved in, IDA PMID:16387657
- TusBCDE complex: involved in, IDA PMID:16387657
- tRNA-specific 2-thiouridylase tusE-mnmA complex: involved in, NAS PMID:16387657

GO term: tRNA wobble position uridine thiolation
The process in which a uridine residue at position 34 in the anticodon of a tRNA is post-transcriptionally thiolated at the C2 position. This process involves transfer of a sulfur from L-cysteine to position C2 by several steps.
Identifier: GO:0002143
Synonyms: tRNA wobble uridine thiolation; wobble position s2U biosynthesis
Parent terms: is a tRNA wobble uridine modification; is a tRNA thio-modification
